Organism: Candida albicans SC5314
Source: Gene Ontology annotations
Aspect: molecular function
Evidence codes: IBA biological aspect of ancestor; IDA direct assay; IGI genetic interaction; ISS sequence or structural similarity

Genes annotated directly (3):
- CDC46: contributes to, IBA
- MCM2: contributes to, IBA
- HMI1: enables, IDA PMID:17311590; IGI with SGD:S000005455 PMID:17311590; ISS PMID:17311590; IBA

Genes annotated directly: enables, IBA (5):
- SGS1
- CAALFM_C114050CA
- MPH1
- CAALFM_CR02970CA
- CAALFM_C305010CA

Further genes annotated to more specific terms (3):
CDC47 CDC54 MCM6

GO term: 3'-5' DNA helicase activity
Unwinding a DNA helix in the direction 5' to 3', driven by ATP hydrolysis.
Identifier: GO:0043138
Synonyms: 3' to 5' DNA helicase activity; ATP-dependent 3' to 5' DNA helicase activity; ATP-dependent 3'-5' DNA helicase activity
Parent terms: is a DNA helicase activity
Child terms with annotated genes: single-stranded 3'-5' DNA helicase activity (3)
